Transcription factor: ZNF329 (zinc finger protein 329)
Species: Homo sapiens
Database: ChEA3, GTEx co-expression library
Content: the 300 genes whose expression follows the factor's most closely across GTEx samples

Co-expressed genes (300):
ZNF582-DT, GNB5, ZNF461, ZFP82, NDRG3, ZNF542P, ARL6, SCN8A, PNMA1, TRIM37, NMNAT2, ZNF470, NBEA, SLC35B4, KHDC1, SPTAN1, RTL5, CDH18, ZNF582, LINC02693, FAM241B, ZNF391, TSPYL3, GPRASP3, ZNF382,
FAM135B, SNAP91, GDPD1, IP6K1, ZNF585B, STXBP1, CACNA1B, ABCG4, TSPYL4, TTLL1, SH3GL2, ZNF667-AS1, FAXC, SEMA4F, PAK5, FAM234B, BTBD8, RTN1, ZFP30, HTR5A, ADD2, CNNM1, PCDHAC2, PI4KA, FAM216A,
PIP5K1C, BOLA3-DT, BSN, LHFPL4, CLIP3, MAGEE2, EID2B, KRT222, PSD3, MAP9, SLC12A5, MAP1B, TMEM240, SNAP25, TCEA2, GPR158, DPP6, STXBP5L, HTR5A-AS1, MAGEE1, GABRB2, BEND6, ACTL6B, ENO2, PNMA8A,
UNC80, OPCML, ZNF781, NOL4, PCNX2, ZNF790-AS1, DCTN1, GPRASP2, CNTNAP1, MIR9-3HG, ATP2B3, ATP8A2, CDKL2, ZNF607, CLVS1, ZNF793, SCN2B, KCNA1, CACNG2, PJA1, MICU3, GRIK5, SYNE1, PCLO, CLVS2,
KLC2, SLC45A1, ARL3, RIT2, ZC3H12B, ZNF569, GPRASP1, RIPPLY2, KCND3, MYT1L, CALM1, CEP15, CLSTN1, SYT4, NT5C3B, ZIK1, SV2B, ZNF454, AMER3, GSPT2, SVOP, SV2A, VPS37D, KCND2, PGBD1,
ADGRL1, ATP2B2, ZNF177, TMEM25, AP3B2, OLFM3, SNAP25-AS1, NDRG4, RNFT2, RGS17, IFT38, ATP6V1G2, DOCK3, MAP3K12, PHYHIP, CACNB4, NAP1L2, RIMS1, UNC13A, GABRA1, STMN2, AJM1, PCDHA5, ZNF415, STX1B,
GARNL3, CNKSR2, ZNF709, VAMP2, FRRS1L, SYNGR1, RGS7, BBS7, CAMTA1, SPIN1, APBB1, MADD, DIRAS2, PCDHA6, CDK14, WAC, FBXL2, GABRG2, PRKCZ, ZNF544, KBTBD6, PTPRR, FAM171A2, AMPH, DGCR5,
ZFP41, PRNP, ZNF420, TCEAL6, SALL2, TRIM46, CA10, GPR137C, GRM1, CDH10, SPTBN4, ADCY1, DYNC1I1, ADAM22, GNB1, ABCB9, PPM1H, ANKRD34C, FBXO44, KCNH1, SKIDA1, DYNC1H1, AP2M1, NDST3, CSRNP2,
ZNF583, RCOR2, PABPC1L2A, DNM1, TRIM17, SPPL2A, SYT3, KIF3A, ZNF549, KCNQ2, TSPAN5, CFL1P1, AAK1, ZNF702P, PCDHGC4, MTMR9, ADGRB3, MPP2, IFT46, PCDHA1, SRGAP3, ATL1, MYT1L-AS1, MAP7D2, DOC2A,
ZNF286B, PRRT1, SCN2A, TCEAL5, KLC1, CAMK4, MEGF8, MYO5A, CDS2, METTL6, PRRT2, TMEM151B, C14orf132, DLGAP1, SYNJ1, PSIP1, CALN1, ZNF610, SLC8A2, KCNIP4, NLGN1, KCNJ3, AP2B1, RABGGTB, THYN1,
SLC6A15, CAMSAP2, CALM2, PURG, KIF3C, NRXN3, DPY19L2P4, KIAA0513, CELSR3, CPT1C, NAPB, CCDC184, TRAPPC6B, CELF4, FZD3, HACE1, CCDC177, ZNF285, ZFP1, WDR17, NEXMIF, NDUFA6-DT, TERF2IP, ARAF, PWAR6,
SLC4A10, IGDCC3, CADM3, CDYL2, LZTS3, RBFOX2, ZNF540, RALYL, LZTFL1, SOX12, CLSTN3, SYNGR2, DZIP1, GNL1, AP3M2, SRRM4, ICA1L, GDI1, KCTD6, CTXN2, ATF2, NAP1L3, NPTX1, MATR3, WASF1
